microRNA set: INTS9
Species: Homo sapiens
Database: miEAA, NPInter mature

microRNAs (4):
hsa-miR-18a-3p hsa-miR-18b-5p hsa-miR-323a-3p hsa-miR-4735-5p
